# carbohydrate catabolic process

Organism: Candida albicans SC5314
Source: Gene Ontology annotations
Aspect: biological process
Evidence codes: IEA electronic annotation; IMP mutant phenotype; ISS sequence or structural similarity

The chemical reactions and pathways resulting in the breakdown of carbohydrates, any of a group of organic compounds based of the general formula Cx(H2O)y.

Genes annotated directly (4):
- DFG5 (putative mannan endo-1,6-alpha-mannosidase): acts upstream of or within, IEA
- GCA1 (Gca1p): acts upstream of or within, ISS PMID:10520161
- DCW1 (putative mannan endo-1,6-alpha-mannosidase): acts upstream of or within, IEA
- SNF6: acts upstream of or within, IMP PMID:29152582

Further genes annotated to more specific terms (53):
AMS1, ARD, ATC1, ATG12, ATG18, BGL22, CAALFM_C100860WA, CAALFM_C103330CA, CAALFM_C114060WA, CAALFM_C204340CA, CAALFM_C301820WA, CAALFM_C302930WA, CAALFM_C405350WA, CAALFM_C504940WA, CDC19, CSU52, CSU57, DAK2, ENO1, EXG2, FBA1, GAL1, GAL10, GAL7, GDB1,
GLK1, GLK4, GND1, GPH1, GPM1, GPM2, HXK1, HXK2, MAL2, NTH1, PFK1, PFK2, PGA56, PGI1, PGK1, RBK1, RTG1, RTG3, SOU1, SPO72, SPR1, SUC1, TDH3, TPI1, XOG1,
XYL2, ZCF13, ZCF7

Identifier: GO:0016052
Synonyms: carbohydrate breakdown; carbohydrate catabolism; carbohydrate degradation; catabolic carbohydrate metabolic process; catabolic carbohydrate metabolism
Parent terms: is a carbohydrate metabolic process; is a catabolic process
Child terms with annotated genes: polysaccharide catabolic process (15); glycolytic process (17); oligosaccharide catabolic process (6); alditol catabolic process (5); monosaccharide catabolic process (18)
